Organism: Homo sapiens
Source: miEAA, NPInter precursor

microRNAs (3):
hsa-mir-181d, hsa-mir-421, hsa-mir-181c

microRNA set: IQCB2P
